retinitis pigmentosa 49
Homo sapiens, Rat Genome Database disease ontology annotations

A retinitis pigmentosa that has material basis in mutation in the CNGA1 gene on chromosome 4p12.

Identifier: DOID:0110377
Synonyms: CNGA1-RELATED RETINOPATHY; progressive retinal atrophy, CNGA1-related; progressive retinal atrophy, due to CNGA1; RP49
Parent terms: is a retinitis pigmentosa
Evidence codes: IAGP association of genotype and phenotype; ISS sequence or structural similarity

Genes annotated directly (1):
- CNGA1 (cyclic nucleotide gated channel subunit alpha 1): IAGP from OMIM; ISS from MouseDO
